Gene-disease associations from all sources, text mining included, DisGeNET
Organism: Homo sapiens

Alzheimer Disease 14: AD14
Alzheimer Disease 7: APOE, AD7
Alzheimer Disease 9: ABCA7
Alzheimer Disease, Familial, 3, with Spastic Paraparesis and Apraxia: PSEN1
Alzheimer Disease, Familial, 3, with Spastic Paraparesis and Unusual Plaques: PSEN1
Alzheimer disease type 1: APP, ETS2, SOD1
Amaurosis: ATIC, RPE65, LCA5
Amaurosis hypertrichosis: CNNM4
Amaurotic Familial Idiocy: HEXA
Amegakaryocytosis: THPO
Amelia: VIM, TBX4
Amelia involving the lower limbs: CDH11
Ameloblastic fibroma: AMBN, TNC, VIM
Amelogenesis Imperfecta, Hypomaturation Type, Iia1: KLK4
Amelogenesis Imperfecta, Hypomaturation Type, Iia2: MMP20
Amelogenesis Imperfecta, Hypomaturation Type, Iia3: WDR72
Amelogenesis Imperfecta, Hypomaturation Type, with Snow-Capped Teeth: AMELX, AMELY, ARHGAP6
Amelogenesis Imperfecta, Type III: FAM83H, ITGB6, SLC24A4, AMTN
Amelogenesis Imperfecta, Type IV: DLX3
Amelogenesis Imperfecta, Type Ic: ENAM
Amelogenesis imperfecta and gingival hyperplasia syndrome: FAM20A
Amelogenesis imperfecta pigmented hypomaturation type: KLK4
Amelogenesis imperfecta, hypocalcified type (primary and secondary teeth): ROGDI
Amelogenesis imperfecta, hypomaturation hypoplasia type with taurodontism: DLX3
Ametropia: ACTC1, RASGRF1, GJD2, CRYBB1, CLOCK
Amino acid transport disorder: CAMKMT, PHC2, EGLN1
Amino acidemias: PTS
Aminoacidemia: SLC25A13
Aminoacylase 1 deficiency: ACY1, ABHD14A-ACY1
Aminoacylase 2 Deficiency: ASPA
Amish Brittle Hair Brain Syndrome: MPLKIP
Amish Infantile Epilepsy Syndrome: ST3GAL5, ATXN2
Amotivation: CD38, GYPA
Amphetamine or related acting sympathomimetic abuse: CFH, SNCA, HDAC8
Amphetamine withdrawal: SRC
Amygdalo-Hippocampal Epilepsy: KCNT1
Amylo-1,6-glucosidase deficiency: AGL
Amyloid Neuropathies: TTR, APCS, RBP4
Amyloid Polyneuropathy, British Type (disorder): TTR
Amyloid Polyneuropathy, Iowa Type: TTR, APOA1, APOA1-AS
